GO term: tRNA dihydrouridine synthase activity
Species: Saccharomyces cerevisiae S288C
Database: Gene Ontology annotations
Description: Catalysis of the reaction: a 5,6-dihydrouridine in tRNA + NAD(P)+ = a uridine in tRNA + H+ + NAD(P)H.
Identifier: GO:0017150
Parent terms: is a RNA dihydrouridine synthase activity; is a catalytic activity, acting on a tRNA
Child terms with annotated genes: tRNA-dihydrouridine16 synthase activity (1); tRNA-dihydrouridine17 synthase activity (1); tRNA-dihydrouridine20 synthase activity (1); tRNA-dihydrouridine47 synthase activity (1); tRNA-dihydrouridine20a synthase activity (1); tRNA-dihydrouridine20b synthase activity (1)
Aspect: molecular function
Evidence codes: EXP inferred from experiment; IBA biological aspect of ancestor; IDA direct assay; IEA electronic annotation; IMP mutant phenotype

Genes annotated directly (4):
- DUS1 (tRNA dihydrouridine synthase): enables, IDA PMID:12003496; IMP PMID:14970222; IEA; IBA
- DUS3 (tRNA dihydrouridine synthase DUS3): enables, IMP PMID:14970222; IEA; IBA
- DUS4 (tRNA dihydrouridine synthase): enables, IMP PMID:14970222; IEA; IBA
- SMM1 (tRNA-dihydrouridine(20) synthase (NAD(+))): enables, EXP PMID:12003496; IDA PMID:12003496; EXP PMID:14970222; IMP PMID:14970222; 2 more
